GO term: serotonin secretion by mast cell
Species: Sus scrofa
Database: Gene Ontology annotations
Description: The regulated release of serotonin by a mast cell or group of mast cells.
Identifier: GO:0002552
Parent terms: is a serotonin secretion involved in inflammatory response; is a establishment of localization in cell; is a exocytic process; part of mast cell degranulation
Aspect: biological process
Evidence codes: IEA electronic annotation

Genes annotated directly (1):
- SLC18A2 (solute carrier family 18 member A2): involved in, IEA
